# interleukin-18-mediated signaling pathway

Organism: Rattus norvegicus
Source: Gene Ontology annotations
Aspect: biological process
Evidence codes: IBA biological aspect of ancestor; IEA electronic annotation; ISO sequence orthology; ISS sequence or structural similarity

The series of molecular signals initiated by interleukin-18 binding to its receptor on the surface of a target cell, and ending with the regulation of a downstream cellular process, e.g. transcription.

Genes annotated directly (6):
- Akt1 (AKT serine/threonine kinase 1): involved in, ISO
- Il18 (interleukin 18): acts upstream of or within, ISO | involved in, ISS; ISO
- Il18r1 (interleukin 18 receptor 1): acts upstream of or within, ISO | involved in, IBA; IEA; ISO
- Il18rap (interleukin 18 receptor accessory protein): acts upstream of or within, ISO | involved in, IBA; IEA; ISO
- Pdgfb (platelet derived growth factor subunit B): involved in, ISO
- Pik3r1 (phosphoinositide-3-kinase regulatory subunit 1): involved in, ISO

Identifier: GO:0035655
Synonyms: interleukin-18-mediated signalling pathway
Parent terms: is a cytokine-mediated signaling pathway; part of cellular response to interleukin-18
